# CDX2 (caudal type homeobox 2) (part 4 of 6)

Organism: Homo sapiens
Source: GTRD 20.06
Method: at least one ChIP-seq meta-cluster of the factor in the promoter, -1000 to +100 bp from the transcription start site

Bound genes, continued:
GTF2F1, GTF2F2, GTF2H1, GTF2H2C, GTF2H3, GTF2H4, GTF2H5, GTF2I, GTF2IP12, GTF2IP4, GTF2IRD1, GTF2IRD1P1, GTF3C2, GTF3C2-AS2, GTF3C3, GTF3C5, GTF3C6, GTPBP1, GTPBP2, GTPBP3, GTPBP6, GTPBP8, GUCA2A, GUCA2B, GUCD1,
GUCY1B1, GUCY2C, GUCY2GP, GUF1, GULP1, GUSB, GUSBP1, GUSBP11, GUSBP5, GVQW3, GXYLT1, GXYLT1P5, GXYLT2, GYG1, GYG2P2, GYPA, GYS1, GZF1, H1-0, H1-10, H1-2, H1-3, H1-4, H2AC11, H2AC12,
H2AC13, H2AC14, H2AC15, H2AC16, H2AC17, H2AC20, H2AC21, H2AC4, H2AC6, H2AC7, H2AC8, H2ACP1, H2AJ, H2AX, H2AZ2, H2AZ2-DT, H2BC11, H2BC12, H2BC13, H2BC14, H2BC15, H2BC16P, H2BC17, H2BC18, H2BC20P,
H2BC21, H2BC26, H2BC4, H2BC5, H2BC6, H2BC7, H2BC8, H2BP3, H3-3A, H3-3B, H3C1, H3C10, H3C12, H3C13, H3C4, H3C5P, H3C6, H3P25, H3P30, H3P41, H3P9, H4C1, H4C12, H4C16, H4C2,
H4C3, H4C4, H4C5, HAAO, HACD2, HACD3, HACE1, HACL1, HACL2, HADHA, HADHB, HAGH, HAL, HAPLN1, HAPLN2, HAPSTR1, HARS1, HARS2, HAS2-AS1, HASPIN, HAT1, HAUS1, HAUS2, HAUS4, HAUS6,
HAUS8, HAVCR1, HAX1, HBEGF, HBP1, HBS1L, HCFC1R1, HCFC2, HCG15, HCG18, HCG20, HCG27, HCG9, HCP5, HDAC1, HDAC11, HDAC11-AS1, HDAC2, HDAC4, HDAC4-AS1, HDAC6, HDAC7, HDAC8, HDAC9, HDDC2,
HDDC3, HDGF, HDGFL2, HDHD5, HDIP1, HDLBP, HEATR1, HEATR5A, HEATR5A-DT, HEATR5B, HEBP2, HECA, HECTD1, HECTD3, HECTD4, HECW1, HECW2-AS1, HEG1, HEIH, HELB, HELQ, HELZ, HEMK1, HEMK2, HENMT1,
HEPH, HEPHL1, HERC1, HERC3, HERC4, HERC5, HERC6, HERPUD1, HERPUD2, HERPUD2-AS1, HES1, HES4, HES6, HEXA, HEXA-AS1, HEXB, HEXD, HEXIM1, HEXIM2, HEXIM2-AS2, HEY2, HEY2-AS1, HGD, HGH1, HGS,
HGSNAT, HHAT, HHIP, HHLA2, HIBADH, HIBCH, HID1, HIF1A, HIF3A, HIGD1A, HIGD2A, HIGD2B, HIKESHI, HILPDA, HILPDA-AS1, HINFP, HINT1, HINT2, HINT3, HIP1, HIPK1, HIPK1-AS1, HIPK3, HIRA, HIRIP3,
HISLA, HIST1H3B, HIVEP1, HIVEP2, HIVEP3, HJURP, HJV, HK1, HLA-DMA, HLA-DRA, HLA-DRB1, HLA-E, HLA-F, HLA-K, HLA-V, HLCS, HLF, HLTF, HM13, HMBOX1, HMBS, HMCES, HMCN1, HMG20A, HMG20B,
HMGA1, HMGA2, HMGB1, HMGB1P23, HMGB2, HMGB3, HMGB3P22, HMGB4, HMGCL, HMGCR, HMGCS1, HMGN1, HMGN2, HMGN3, HMGN4, HMGXB3, HMGXB4, HMMR, HMOX1, HMOX2, HNF1A, HNF1A-AS1, HNF1B, HNF4A, HNF4G,
HNMT, HNRNPA0, HNRNPA1, HNRNPA1P45, HNRNPA1P64, HNRNPA2B1, HNRNPA3, HNRNPA3P11, HNRNPAB, HNRNPC, HNRNPCP6, HNRNPD, HNRNPDL, HNRNPF, HNRNPH1, HNRNPH3, HNRNPK, HNRNPKP4, HNRNPL, HNRNPLL, HNRNPM, HNRNPR, HNRNPU, HNRNPUL1, HOMER1,
HOMER2, HOMEZ, HOOK1, HOOK2, HORMAD1, HOXA-AS3, HOXA10, HOXA10-HOXA9, HOXA11-AS, HOXA13, HOXA3, HOXA4, HOXA5, HOXA6, HOXA7, HOXA9, HOXB-AS3, HOXB3, HOXB4, HOXB6, HOXB8, HOXC10, HOXC12, HOXC4, HOXC6,
HOXC9, HOXD3, HOXD8, HP1BP3, HPCAL1, HPDL, HPF1, HPGD, HPN, HPS1, HPS3, HPS4, HPS5, HPS6, HRAS, HRCT1, HRH1, HS1BP3, HS1BP3-IT1, HS3ST1, HS6ST1, HSBP1, HSCB, HSD11B1-AS1, HSD11B1L,
HSD11B2, HSD17B1-AS1, HSD17B11, HSD17B12, HSD17B2, HSD17B4, HSD17B6, HSD3B1, HSD52, HSDL1, HSDL2, HSF2BP, HSF5, HSH2D, HSP90AA1, HSP90AB1, HSP90B1, HSPA13, HSPA14, HSPA1A, HSPA1B, HSPA1L, HSPA4, HSPA4L, HSPA5,
HSPA5-DT, HSPA8, HSPA8P17, HSPA8P3, HSPA8P4, HSPA8P7, HSPA9, HSPB1, HSPB3, HSPB6, HSPBAP1, HSPD1, HSPE1, HSPE1-MOB4, HSPE1P28, HSPG2, HSPH1, HTATIP2, HTD2, HTN1, HTR1F, HTR2A-AS1, HTR4, HTR5A, HTRA2,
HTT, HTT-AS, HUS1, HYAL2, HYAL3, HYCC1, HYCC2, HYDIN, HYI, HYKK, HYLS1, HYOU1, IAH1, IARS1, IBA57-DT, IBTK, ICA1, ICA1L, ICAM1, ICAM3, ICE1, ICE2, ICMT, ICMT-DT, ID1,
ID2, ID2-AS1, ID3, ID4, IDE, IDH1, IDH1-AS1, IDH3A, IDH3B, IDI1, IER2, IER3, IER3IP1, IER5, IER5L, IFI27L1, IFI44, IFI44L, IFIT2, IFITM1, IFITM10, IFITM3, IFNA13, IFNA2, IFNA20P,
IFNAR1, IFNGR1, IFNNP, IFRD1, IFRD2, IFT122, IFT140, IFT20, IFT22, IFT25, IFT27, IFT38, IFT46, IFT52, IFT54, IFT56, IFT57, IFT70A, IFT74, IFT80, IFT88, IFTAP, IGF1, IGF2, IGF2BP1,
IGF2BP2, IGF2BP2-AS1, IGF2BP3, IGFBP3, IGFL2, IGFL2-AS1, IGFL4, IGHE, IGHMBP2, IGHV1OR21-1, IGHV3-19, IGHV3-30, IGHV3-33, IGHV3-62, IGHVII-30-1, IGHVIII-5-1, IGHVIII-67-2, IGKC, IGKV1-12, IGKV5-2, IGLL5, IGLV2-8, IGLV9-49, IGSF10, IGSF22,
IGSF3, IGSF9, IHH, IK, IKBIP, IKBKB, IKBKG, IKZF2, IKZF3, IKZF4, IKZF5, IL11RA, IL12A, IL12A-AS1, IL12B, IL13RA1, IL15, IL15RA, IL16, IL17D, IL17RB, IL17RC, IL17RD, IL18R1, IL1A,
IL1B, IL1R2, IL1RAP, IL1RN, IL2, IL20, IL20RA, IL22RA1, IL32, IL33, IL40, IL4I1, IL4R, IL5, IL5RA, IL6R, IL6ST, IL6ST-DT, IL7, IL7R, IL9RP4, ILDR2, ILF2, ILF3, ILF3-DT,
ILK, ILKAP, ILRUN, IMMP1L, IMMP2L, IMMT, IMP3, IMP4, IMPA1, IMPA2, IMPACT, IMPDH2, IMPG2, INAFM1, INAVA, INCA1, ING1, ING2, ING2-DT, ING3, ING4, ING5, INHA, INHBA, INHBE,
INIP, INKA2, INO80, INO80B, INO80B-WBP1, INO80C, INO80D, INO80E, INPP1, INPP4B, INPP5D, INPP5F, INPP5J, INPP5K, INPPL1, INSC, INSIG1, INSIG1-DT, INSIG2, INSL4, INTS1, INTS10, INTS12, INTS13, INTS14,
INTS15, INTS2, INTS3, INTS4, INTS5, INTS6, INTS6-AS1, INTS7, INTS8, INTS9, INTU, INVS, IP6K1, IP6K2, IPO11, IPO13, IPO4, IPO5, IPO7, IPO8, IPPK, IQANK1, IQCE, IQCH, IQCH-AS1,
IQCK, IQCN, IQGAP1, IQGAP2, IQSEC1, IQSEC3, IRAG1-AS1, IRAG2, IRAK1BP1, IRAK4, IREB2, IRF1, IRF2, IRF2-DT, IRF2BP1, IRF2BP2, IRF3, IRF6, IRF7, IRF8, IRF9, IRGQ, IRS1, IRS2, IRX2,
ISCA1, ISG15, ISG20, ISG20L2, ISL1-DT, ISLR2, IST1, ISX, ISY1, ISY1-RAB43, ITCH, ITFG1, ITFG2-AS1, ITGA1, ITGA2, ITGA5, ITGA6, ITGA7, ITGA9-AS1, ITGAE, ITGAV, ITGB1, ITGB1-DT, ITGB1BP1, ITGB2,
ITGB2-AS1, ITGB3, ITGB3BP, ITGB4, ITGB5, ITGB6, ITGB7, ITGB8, ITIH1, ITIH4, ITLN2, ITM2B, ITM2BP1, ITPKA, ITPKB, ITPKC, ITPR2, ITPRID1, ITPRID2, ITPRIP, ITSN1, ITSN2, IVD, IVNS1ABP, IWS1,
IYD, JADE1, JADE2, JADE3, JAG1, JAK1, JAK2, JAKMIP1-DT, JAKMIP2, JAM2, JAML, JCAD, JDP2, JKAMP, JMJD1C, JMJD4, JMJD6, JMJD8, JMY, JOSD1, JOSD2, JPH1, JPT1, JPT2, JPX,
JRK, JRKL, JSRP1, JTB, JTB-DT, JUNB, JUND, JUP, KALRN, KANK1, KANK3, KANSL1, KANSL1-AS1, KANSL1L, KANSL2, KANSL3, KANTR, KARS1, KAT14, KAT5, KAT6A, KAT6B, KAT7, KAT8, KATNA1,
KATNAL1, KATNB1, KATNBL1, KAZALD1, KAZALD1-DT, KAZN, KBTBD11-OT1, KBTBD12, KBTBD2, KBTBD3, KBTBD4, KBTBD6, KBTBD6-DT, KBTBD7, KBTBD8, KC877982.1, KCMF1, KCNAB1, KCNAB1-AS1, KCNAB2, KCNB1, KCNC3, KCNG1, KCNH4, KCNH8,
KCNIP2-AS1, KCNIP3, KCNIP4, KCNJ13, KCNJ16, KCNJ2, KCNJ2-AS1, KCNJ3, KCNJ5, KCNK1, KCNK10, KCNK5, KCNMA1-AS1, KCNMB2, KCNMB4, KCNN2, KCNN4, KCNQ5-IT1, KCNT1, KCTD10, KCTD10P1, KCTD11, KCTD15, KCTD18, KCTD20,
KCTD21, KCTD21-AS1, KCTD3, KCTD5, KCTD6, KCTD7, KCTD9, KDELR1, KDELR2, KDELR3, KDF1, KDM1A, KDM1B, KDM2A, KDM2B, KDM3A, KDM3B, KDM4A, KDM4B, KDM4C, KDM4D, KDM5A, KDM5B, KDM5C, KDM6A,
KDM6B, KDM7A, KDM7A-DT, KDM8, KDSR, KEAP1, KGD4, KHDC4, KHDRBS1, KHDRBS2, KHDRBS3, KHK, KHNYN, KHSRP, KIAA0040, KIAA0087, KIAA0232, KIAA0319, KIAA0319L, KIAA0408, KIAA0513, KIAA0586, KIAA0753, KIAA0825, KIAA0930,
KIAA1143, KIAA1191, KIAA1217, KIAA1328, KIAA1586, KIAA1671, KIAA1958, KIAA2012, KICS2, KIDINS220, KIF11, KIF13A, KIF13B, KIF14, KIF15, KIF16B, KIF18A, KIF1B, KIF1C, KIF20A, KIF20B, KIF21A, KIF26A, KIF27, KIF2A,
KIF2C, KIF3B, KIF5B, KIF9, KIFAP3, KIFBP, KIFC1, KIFC2, KIFC3, KIN, KIR3DL1, KIRREL1, KISS1, KISS1R, KITLG, KIZ, KL, KLB, KLC2, KLC4, KLF10, KLF11, KLF13, KLF2-DT, KLF4,
KLF5, KLF6, KLF7, KLHDC10, KLHDC2, KLHDC3, KLHDC4, KLHDC7A, KLHDC8B, KLHDC9, KLHL10, KLHL12, KLHL18, KLHL20, KLHL21, KLHL22, KLHL24, KLHL25P1, KLHL27, KLHL28, KLHL3, KLHL32, KLHL36, KLHL42, KLHL6-AS1,
KLHL7, KLK10, KLK11, KLK13, KLK15, KLKP1, KLLN, KLRC1, KLRC2, KLRC4, KLRK1, KMO, KMT2A, KMT2B, KMT2C, KMT2E, KMT5A, KMT5B, KMT5C, KNG1, KNL1, KNSTRN, KNTC1, KPNA1, KPNA2,
KPNA3, KPNA4, KPNA4P1, KPNA5, KPNA6, KPNA7, KPNB1, KPNB1-DT, KRABD1, KRAS, KRCC1, KREMEN1, KRI1, KRR1, KRT10, KRT10-AS1, KRT12, KRT14, KRT15, KRT18, KRT18P12, KRT18P2, KRT18P37, KRT18P56, KRT18P65,
KRT18P67, KRT19, KRT2, KRT20, KRT23, KRT36, KRT39, KRT5, KRT7, KRT7-AS, KRT73-AS1, KRT75, KRT76, KRT8, KRT80, KRT84, KRT8P17, KRT8P33, KRT8P45, KRTAP12-3, KRTAP19-3, KRTAP19-4, KRTAP19-7, KRTAP24-1, KRTAP3-1,
KRTAP3-4P, KRTCAP2, KRTCAP3, KRTDAP, KSR1, KTI12, KTN1, KYAT1, KYAT3, KYNU, L2HGDH, L3HYPDH, L3MBTL1, L3MBTL3, LACC1, LACTB, LACTB2, LACTB2-AS1, LAD1, LAMA1, LAMA2, LAMA3, LAMA5, LAMB4, LAMC1,
LAMC2, LAMP1, LAMP3, LAMTOR1, LAMTOR2, LAMTOR3, LAMTOR4, LAMTOR5, LAMTOR5-AS1, LANCL1, LAP3, LAPTM4A, LAPTM4B, LAPTM5, LARGE2, LARP1, LARP1B, LARP4, LARP4B, LARP7, LARS1, LARS2, LAS1L, LASP1, LATS1,
LATS2, LAX1, LBHD1, LBR, LBX2, LBX2-AS1, LCA5, LCA5L, LCDR, LCE1E, LCLAT1, LCMT1, LCMT1-AS1, LCMT1-AS2, LCN2, LCOR, LCORL, LCP2, LCT, LDAH, LDB1, LDHA, LDHB, LDHD, LDLR,
LDLRAD3, LDLRAD4, LEAP2, LEF1, LEF1-AS1, LEKR1, LEMD1, LEMD2, LEMD3, LENG1, LENG8, LENG8-AS1, LENG9, LEO1, LEPR, LEPROT, LETM1, LETM2, LETMD1, LFNG, LGALS3, LGALS4, LGALS8, LGALS8-AS1, LGALSL,
LGI1, LGI4, LGMN, LGR4, LGR5, LHB, LHFPL2, LHFPL5, LHPP, LHX8, LIAS, LIAT1, LIF, LIFR, LIG1, LIG4, LIMA1, LIMCH1, LIMD1, LIMK2, LIMS1-AS1, LIMS2, LIN37, LIN52, LIN54,
LIN7B, LIN7C, LIN9, LINC-PINT, LINC00112, LINC00113, LINC00114, LINC00240, LINC00301, LINC00307, LINC00310, LINC00339, LINC00348, LINC00358, LINC00365, LINC00379, LINC00382, LINC00427, LINC00459, LINC00466, LINC00472, LINC00479, LINC00486, LINC00501, LINC00513,
LINC00540, LINC00543, LINC00558, LINC00570, LINC00574, LINC00578, LINC00589, LINC00613, LINC00615, LINC00616, LINC00641, LINC00652, LINC00662, LINC00667, LINC00687, LINC00710, LINC00853, LINC00856, LINC00857, LINC00867, LINC00869, LINC00870, LINC00871, LINC00879, LINC00881,
LINC00886, LINC00898, LINC00910, LINC00917, LINC00921, LINC00933, LINC00934, LINC00940, LINC00941, LINC00951, LINC00957, LINC00958, LINC00964, LINC01011, LINC01013, LINC01089, LINC01091, LINC01101, LINC01107, LINC01115, LINC01116, LINC01124, LINC01126, LINC01132, LINC01133,
LINC01143, LINC01149, LINC01159, LINC01206, LINC01217, LINC01224, LINC01227, LINC01229, LINC01231, LINC01235, LINC01256, LINC01260, LINC01270, LINC01275, LINC01291, LINC01293, LINC01305, LINC01318, LINC01332, LINC01339, LINC01342, LINC01347, LINC01348, LINC01354, LINC01359,
LINC01360, LINC01375, LINC01392, LINC01399, LINC01409, LINC01411, LINC01428, LINC01431, LINC01435, LINC01465, LINC01482, LINC01484, LINC01485, LINC01486, LINC01495, LINC01500, LINC01503, LINC01504, LINC01511, LINC01535, LINC01547, LINC01549, LINC01558, LINC01559, LINC01562,
LINC01569, LINC01572, LINC01589, LINC01592, LINC01603, LINC01605, LINC01606, LINC01608, LINC01619, LINC01623, LINC01630, LINC01635, LINC01637, LINC01641, LINC01654, LINC01676, LINC01686, LINC01695, LINC01703, LINC01722, LINC01730, LINC01732, LINC01751, LINC01758, LINC01762,
LINC01767, LINC01777, LINC01780, LINC01787, LINC01806, LINC01816, LINC01821, LINC01823, LINC01843, LINC01844, LINC01849, LINC01851, LINC01852, LINC01875, LINC01893, LINC01895, LINC01910, LINC01913, LINC01923, LINC01946, LINC01947, LINC01970, LINC01978, LINC02010, LINC02015,
LINC02016, LINC02018, LINC02023, LINC02026, LINC02028, LINC02029, LINC02098, LINC02104, LINC02106, LINC02112, LINC02115, LINC02118, LINC02150, LINC02166, LINC02232, LINC02241, LINC02243, LINC02253, LINC02260, LINC02263, LINC02275, LINC02280, LINC02288, LINC02309, LINC02323,
LINC02331, LINC02338, LINC02339, LINC02343, LINC02352, LINC02356, LINC02363, LINC02366, LINC02392, LINC02410, LINC02420, LINC02430, LINC02432, LINC02436, LINC02444, LINC02454, LINC02458, LINC02473, LINC02482, LINC02499, LINC02527, LINC02530, LINC02532, LINC02541, LINC02550,
LINC02563, LINC02569, LINC02576, LINC02579, LINC02583, LINC02593, LINC02594, LINC02615, LINC02620, LINC02631, LINC02633, LINC02643, LINC02662, LINC02709, LINC02712, LINC02733, LINC02742, LINC02747, LINC02749, LINC02756, LINC02777, LINC02784, LINC02790, LINC02791, LINC02803,
LINC02831, LINC02833, LINC02845, LINC02846, LINC02848, LINC02851, LINC02863, LINC02875, LINC02882, LINC02889, LINC02898, LINC02901, LINC02909, LINC02941, LINC02944, LINC02949, LINC02950, LINC02965, LINC02971, LINC02980, LINC02981, LINC02983, LINC02984, LINC02985, LINC02987,
LINC03009, LINC03011, LINC03014, LINC03015, LINC03016, LINC03040, LINC03064, LINC03095, LINC03099, LINC03100, LINC03122, LINC03126, LINC03133, LINC03140, LINC03143, LINC03146, LINC03189, LINC03235, LINGO1-AS1, LINGO2, LINS1, LIPA, LIPE, LIPH, LIPT1,
LIPT2, LITAF, LIX1L-AS1, LLGL2, LLPH, LMAN2, LMAN2L, LMBR1, LMBRD1, LMBRD2, LMCD1, LMF1, LMLN, LMNB1, LMNB1-DT, LMNTD1, LMNTD2, LMO3, LMO4, LMO7, LMTK1, LMX1B-DT, LNC-LBCS, LNC-RHL1, LNCATV,
LNCOC1, LNP1, LNPEP, LNPK, LNX1, LNX1-AS2, LNX2, LOC100128906, LOC100128993, LOC100129844, LOC100130612, LOC100130801, LOC100131041, LOC100131496, LOC100131557, LOC100131736, LOC100132834, LOC100287148, LOC100287290, LOC100288637, LOC100418888, LOC100419046, LOC100419616, LOC100419644, LOC100419894,
LOC100420057, LOC100420119, LOC100420320, LOC100420683, LOC100420775, LOC100421201, LOC100421273, LOC100421336, LOC100421901, LOC100422399, LOC100422441, LOC100422528, LOC100505942, LOC100505985, LOC100506235, LOC100507250, LOC100533670, LOC100533706, LOC100631258, LOC100652758, LOC100996437, LOC101926907, LOC101927143, LOC101927164, LOC101927237,
LOC101927259, LOC101927269, LOC101927344, LOC101927358, LOC101927572, LOC101927609, LOC101927687, LOC101927702, LOC101927769, LOC101927793, LOC101927798, LOC101927879, LOC101927896, LOC101928008, LOC101928053, LOC101928230, LOC101928253, LOC101928450, LOC101928565, LOC101928596, LOC101928622, LOC101928782, LOC101928844, LOC101928881, LOC101928894,
LOC101928994, LOC101929270, LOC101929494, LOC101929566, LOC101929609, LOC101929657, LOC101930276, LOC102546299, LOC102723364, LOC102723701, LOC102723834, LOC102723878, LOC102724357, LOC102724849, LOC102724929, LOC105274304, LOC105369147, LOC105369167, LOC105369728, LOC105369885, LOC105369908, LOC105370103, LOC105370532, LOC105370764, LOC105370769,
LOC105370777, LOC105370921, LOC105370947, LOC105371006, LOC105371062, LOC105371240, LOC105371430, LOC105371574, LOC105371773, LOC105371956, LOC105372143, LOC105372165, LOC105372253, LOC105372424, LOC105372480, LOC105372705, LOC105372710, LOC105372988, LOC105373496, LOC105373643, LOC105373876, LOC105373974, LOC105374041, LOC105374042, LOC105374171,
LOC105374524, LOC105374910, LOC105375224, LOC105375387, LOC105375523, LOC105375753, LOC105375878, LOC105375971, LOC105376588, LOC105376805, LOC105377366, LOC105377438, LOC105377672, LOC105378305, LOC105379030, LOC105379051, LOC105379109, LOC105379230, LOC107983981, LOC107984574, LOC107984643, LOC107984948, LOC107985020, LOC107985049, LOC107985532,
LOC107986178, LOC107986237, LOC107986277, LOC107986749, LOC107986768, LOC112268431, LOC117779438, LOC121725015, LOC122526780, LOC124900179, LOC124900187, LOC124900188, LOC124900193, LOC124900217, LOC124900242, LOC124900256, LOC124900260, LOC124900265, LOC124900267, LOC124900275, LOC124900322, LOC124900329, LOC124900332, LOC124900334, LOC124900339,
LOC124900348, LOC124900364, LOC124900367, LOC124900375, LOC124900419, LOC124900430, LOC124900435, LOC124900436, LOC124900476, LOC124900501, LOC124900502, LOC124900505, LOC124900522, LOC124900562, LOC124900886, LOC124901186, LOC124901355, LOC124901405, LOC124901409, LOC124901582, LOC124901990, LOC124902100, LOC124902108, LOC124902178, LOC124902280,
LOC124902439, LOC124902453, LOC124902629, LOC124902769, LOC124902847, LOC124902940, LOC124903031, LOC124903074, LOC124903094, LOC124903398, LOC124903421, LOC124903423, LOC124903629, LOC124903667, LOC124903852, LOC124903956, LOC124904048, LOC124904137, LOC124904151, LOC124904154, LOC124904242, LOC124904522, LOC124904542, LOC124904546, LOC124904695,
LOC124904769, LOC124904795, LOC124904890, LOC124904917, LOC124905013, LOC124905134, LOC124905290, LOC124905293, LOC124906145, LOC124906148, LOC124906194, LOC124906712, LOC124906892, LOC124907890, LOC124909376, LOC124909425, LOC127814295, LOC284788, LOC347097, LOC359819, LOC388282, LOC389602, LOC390332, LOC390846, LOC643307,
LOC644169, LOC645967, LOC646012, LOC646870, LOC93429, LOH12CR2, LONP1, LONP2, LONRF1, LONRF3, LOX, LOXL2, LPAR1, LPAR2, LPAR5, LPAR6, LPCAT2, LPCAT3, LPCAT4, LPIN1, LPIN2, LPIN3, LPP, LPP-AS2, LPXN,
LRAT, LRATD1, LRATD2, LRBA, LRCH3, LRCH4, LRFN2, LRFN4, LRIF1, LRIG1, LRIG2, LRIG2-DT, LRIG3, LRIG3-DT, LRMDA, LRP1, LRP10, LRP12, LRP1B, LRP2, LRP2BP, LRP3, LRP4-AS1, LRP6, LRPAP1,
LRPPRC, LRR1, LRRC1, LRRC10B, LRRC14, LRRC19, LRRC2, LRRC23, LRRC24, LRRC27, LRRC28, LRRC31, LRRC34, LRRC36, LRRC37A11P, LRRC37A16P, LRRC37A3, LRRC37A5P, LRRC37A6P, LRRC37A7P, LRRC40, LRRC41, LRRC45, LRRC46, LRRC47,
LRRC49, LRRC4C, LRRC51, LRRC56, LRRC57, LRRC59, LRRC61, LRRC66, LRRC69, LRRC7, LRRC73, LRRC8A, LRRC8B, LRRC8D, LRRC9, LRRCC1, LRRD1, LRRFIP1, LRRFIP2, LRRK1, LRRK2, LRRTM3, LRSAM1, LRWD1, LSAMP,
LSM1, LSM14A, LSM14B, LSM1P2, LSM2, LSM3, LSM4, LSM5, LSM7, LSM8, LSP1, LSR, LTAP1, LTB4R, LTB4R2, LTBP1, LTBP3, LTBP4, LTBR, LTF, LTK, LTN1, LTO1, LTV1, LUARIS,
LUC7L, LUC7L2, LUC7L3, LUCAT1, LURAP1L, LURAP1L-AS1, LUZP1, LUZP2, LXN, LY6G5C, LY6G6D, LY6S-AS1, LYN, LYPD1, LYPD5, LYPD6, LYPD6B, LYPD8, LYPLA1, LYPLA2, LYPLAL1, LYPLAL1-DT, LYRM1, LYRM2, LYRM7,
LYRM9, LYSMD1, LYSMD3, LYSMD4, LYZL2, LZIC, LZTFL1, LZTR1, LZTS2, LZTS3, M1AP, MAB21L3, MAB21L4, MACC1, MACC1-AS1, MACF1, MACIR, MACROD1, MACROD2, MACROH2A1, MACROH2A2, MAD1L1, MAD2L1, MAD2L1BP, MAD2L2,
MADCAM1, MADD, MAEA, MAF, MAF1, MAFB, MAFK, MAGEE2, MAGEF1, MAGI1, MAGI1-IT1, MAGI2, MAGI3, MAGOH, MAGOH-DT, MAGOHB, MAGT1, MAIP1, MAK16, MAL2, MALAT1, MALRD1, MALSU1, MALT1, MAMDC2,
MAMDC4, MAML2, MAML3, MAMSTR, MAN1A2, MAN1B1, MAN1B1-DT, MAN1C1, MAN2A1, MAN2A2, MAN2B2, MAN2C1, MANBAL, MANCR, MANEA, MANEA-DT, MANF, MANSC1, MAP1LC3A, MAP1LC3B, MAP1S, MAP2, MAP2K1, MAP2K2, MAP2K3,
MAP2K4, MAP2K4P1, MAP2K5, MAP2K5-DT, MAP2K6, MAP2K7, MAP3K1, MAP3K10, MAP3K11, MAP3K12, MAP3K13, MAP3K19, MAP3K2, MAP3K20, MAP3K20-AS1, MAP3K21, MAP3K4, MAP3K4-AS1, MAP3K7, MAP3K7CL, MAP3K8, MAP3K9, MAP3K9-DT, MAP4, MAP4K1,
MAP4K3, MAP4K3-DT, MAP4K4, MAP4K5, MAP7, MAP7-AS1, MAP7D1, MAP7D3, MAPDA, MAPK1, MAPK10, MAPK14, MAPK1IP1L, MAPK6, MAPK6-DT, MAPK7, MAPK8, MAPK8IP3, MAPKAP1, MAPKAPK3, MAPKAPK5, MAPKAPK5-AS1, MAPKBP1, MAPRE2, MAPRE3,
MARCHF1, MARCHF10, MARCHF11-AS1, MARCHF2, MARCHF3, MARCHF5, MARCHF7, MARCHF8, MARCOL, MARK2, MARK3, MARK4, MARS1, MARS2, MARVELD2, MASP1, MAST1, MAST2, MAST3, MAST4, MASTL, MAT1A, MAT2A, MAT2B, MATCAP1,
MATCAP2, MATN1, MATN1-AS1, MATN3, MATR3, MAU2, MAX, MAX-AS1, MAZ, MB, MBD1, MBD3, MBD3L1, MBD4, MBD5, MBD6, MBIP, MBLAC1, MBLAC2, MBNL1, MBNL1-AS1, MBNL2, MBNL3, MBOAT2, MBOAT7,
MBP, MBTD1, MBTPS1, MBTPS2, MC1R, MC4R, MC5R, MCAT, MCCC1, MCCC2, MCEE, MCF2L, MCFD2, MCL1, MCM10, MCM3, MCM3AP, MCM3AP-AS1, MCM4, MCM7, MCM8, MCM8-AS1, MCM9, MCMBP, MCOLN1,
MCOLN3, MCRIP1, MCRIP2, MCTS1, MCU, MDC1, MDH1, MDH1B, MDH2, MDK, MDM2, MDM4, MDN1, MDP1, ME1, ME2, MEA1, MEAF6, MEAK7, MECOM, MECP2, MECR, MED1, MED10, MED13,
MED13L, MED14, MED15, MED16, MED17, MED18, MED19, MED22, MED23, MED24, MED25, MED26, MED27, MED28, MED28-DT, MED29, MED30, MED31, MED4, MED9, MEF2C, MEF2D, MEGF8, MEGF9, MEIG1,
MEIS1, MEIS1-AS2, MEIS2, MEMO1, MEMO1P4, MEP1A, MEP1B, MEPCE, MERTK, MESD, MEST, MET, METAP1, METAP1D, METAP2, Metazoa_SRP, METRNL, METTL1, METTL13, METTL15, METTL16, METTL17, METTL18, METTL21A, METTL22,
METTL23, METTL25, METTL25B, METTL26, METTL2A, METTL2B, METTL3, METTL5, METTL6, METTL8, MEX3C, MFAP3, MFAP4, MFF, MFF-DT, MFN1, MFN2, MFNG, MFSD1, MFSD11, MFSD12, MFSD2A, MFSD6, MFSD8, MGA,
MGAM, MGAM2, MGAT1, MGAT2, MGAT3, MGAT4A, MGAT4B, MGAT4C, MGAT5, MGME1, MGRN1, MGST1, MGST2, MGST3, MHENCR, MIA2, MIA3, MIATNB, MIB1, MIB2, MICA, MICAL2, MICALL1, MICB, MICOS10,
MICOS10-DT, MICOS13, MICU1, MICU2, MID1, MID1IP1, MIDEAS, MIDN, MIEF1, MIEF2, MIEN1, MIER1, MIER2, MIGA2, MIMS1, MINCR, MINDY2, MINDY2-DT, MINDY3, MINK1, MIOS, MIPEP, MIPEPP3, MIPOL1, MIR100HG,
MIR1202, MIR1243, MIR1255A, MIR1275, MIR1278, MIR128-1, MIR1284, MIR1289-1, MIR1293, MIR1302-3, MIR1302-6, MIR141, MIR148A, MIR148B, MIR150, MIR1538, MIR17HG, MIR181A2HG, MIR187, MIR191, MIR1915, MIR193BHG, MIR194-2HG, MIR196A1, MIR200C,
MIR200CHG, MIR203A, MIR2054, MIR210, MIR210HG, MIR2113HG, MIR217, MIR223HG, MIR22HG, MIR301B, MIR302F, MIR30A, MIR30E, MIR31, MIR3121, MIR3123, MIR3124, MIR3131, MIR3142, MIR3142HG, MIR3143, MIR3152, MIR3165, MIR3178, MIR3181,
MIR3186, MIR3187, MIR3188, MIR3189, MIR3190, MIR3193, MIR31HG, MIR320A, MIR320C1, MIR335, MIR345, MIR3612, MIR3613, MIR3646, MIR3649, MIR3651, MIR3666, MIR3668, MIR367, MIR3678, MIR375, MIR378A, MIR378D2HG, MIR3912, MIR3913-1,
MIR3919, MIR3921, MIR3926-1, MIR3928, MIR3939, MIR3945, MIR3974, MIR3976, MIR4258, MIR4259, MIR4266, MIR4288, MIR429, MIR4295, MIR4307, MIR4317, MIR4427, MIR4429, MIR4431, MIR4437, MIR4449, MIR4453HG, MIR4464, MIR4466, MIR4470,
MIR4473, MIR4479, MIR4482, MIR4487, MIR4488, MIR4495, MIR449C, MIR4500HG, MIR4501, MIR4508, MIR4510, MIR4512, MIR4513, MIR4515, MIR4519, MIR4520-2, MIR4521, MIR4522, MIR4530, MIR4634, MIR4638, MIR4645, MIR4654, MIR4665, MIR4673,
MIR4674, MIR4705, MIR4710, MIR4714, MIR4715, MIR4727, MIR4733, MIR4734, MIR4754, MIR4757, MIR4759, MIR4791, MIR4799, MIR4999, MIR5087, MIR5091, MIR5188, MIR5191, MIR539, MIR548AE2, MIR548AG1, MIR548AJ1, MIR548AL, MIR548AP, MIR548AW,
MIR548F2, MIR548XHG, MIR549A, MIR550B1, MIR556, MIR5588, MIR5590, MIR5687, MIR5689HG, MIR5694, MIR5695, MIR5696, MIR5699, MIR570, MIR5700, MIR577, MIR578, MIR584, MIR586, MIR596, MIR6070, MIR6076, MIR608, MIR6081, MIR6089,
MIR6124, MIR615, MIR618, MIR625, MIR638, MIR648, MIR6508, MIR6718, MIR6736, MIR6753, MIR6763, MIR6781, MIR6790, MIR6794, MIR6811, MIR6815, MIR6830, MIR6835, MIR6853, MIR6858, MIR7-3, MIR7-3HG, MIR759, MIR762HG, MIR767,
MIR7845, MIR7849, MIR7850, MIR8054, MIR8059, MIR8062, MIR8078, MIR889, MIR891B, MIR933, MIR942, MIR99A, MIR99AHG, MIRLET7I, MIRLET7IHG, MIS12, MIS18A, MIS18BP1, MISFA, MISO1, MISP, MITD1, MIX23, MKKS, MKLN1,
MKLN1-AS, MKNK1, MKNK2, MKRN1, MKRN2, MKRN2OS, MKS1, MKX, MLEC, MLF1, MLF1-DT, MLF2, MLH1, MLH3, MLIP-IT1, MLKL, MLLT1, MLLT10, MLLT3, MLNR, MLPH, MLX, MLXIPL, MLYCD, MMAB,
MMACHC, MMADHC, MMADHC-DT, MME, MMEL1, MMP1, MMP11, MMP13, MMP15, MMP2, MMP20, MMP24OS, MMP26, MMRN1, MMS19, MMS22L, MMUT, MNT, MNX1, MOAP1, MOB3A, MOB3B, MOB3C, MOB4, MOCOS,
MOCS2, MOCS2-DT, MOCS3, MOGAT1, MOGAT3, MOGS, MOK, MON1A, MON1B, MON2, MORC2, MORC2-AS1, MORC3, MORF4L1, MORF4L2, MORN1, MORN2, MORN3, MORN4, MORN5, MOSMO, MOV10, MPC1, MPC1L, MPC2,
MPDU1, MPDU1-AS1, MPG, MPHOSPH10, MPHOSPH10P1, MPHOSPH9, MPI, MPLKIP, MPND, MPP1, MPP4, MPP7, MPPE1, MPRIP, MPST, MPV17, MPV17L, MPV17L2, MPZL1, MPZL2, MPZL3, MRAS, MRC2, MRE11, MRFAP1,
MRFAP1L2, MRGBP, MRM1, MRM2, MRM3, MRNIP, MRNIP-DT, MRO, MROCKI, MROH1, MROH2A, MROH9, MRPL1, MRPL10, MRPL11, MRPL12, MRPL13, MRPL15, MRPL16, MRPL17, MRPL18, MRPL19, MRPL2, MRPL20, MRPL21,
MRPL24, MRPL27, MRPL28, MRPL3, MRPL30, MRPL32, MRPL33, MRPL34, MRPL36, MRPL37, MRPL39, MRPL4, MRPL40, MRPL42, MRPL44, MRPL46, MRPL47, MRPL48, MRPL49, MRPL50, MRPL50P1, MRPL51, MRPL52, MRPL53, MRPL54,
MRPL55, MRPL57, MRPL9, MRPS10, MRPS10P1, MRPS11, MRPS12, MRPS14, MRPS15, MRPS15P1, MRPS16, MRPS17, MRPS18B, MRPS18C, MRPS2, MRPS22, MRPS23, MRPS24, MRPS26, MRPS27, MRPS30, MRPS30-DT, MRPS31, MRPS31P5, MRPS33,
MRPS34, MRPS35, MRPS35P2, MRPS5, MRPS6, MRPS7, MRPS7P1, MRPS9-AS1, MRRF, MRS2, MRTFA, MRTFB, MRTO4, MS4A1, MS4A10, MS4A3, MS4A4A, MS4A4E, MS4A8, MSANTD1, MSANTD2, MSANTD2-AS1, MSANTD3, MSANTD4, MSH2,
MSH3, MSH5, MSH5-SAPCD1, MSI1, MSI2, MSL1, MSL2, MSLN, MSMB, MSMO1, MSRA, MSRB1, MSRB2, MSRB3, MST1, MST1L, MSX2, MT-ATP6, MT-ATP8, MT-CYB, MT-ND1, MT-ND2, MT-ND3, MT-ND4, MT-ND4L,
MT-ND5, MT-RNR1, MT-RNR2, MT-TA, MT-TC, MT-TD, MT-TF, MT-TG, MT-TH, MT-TI, MT-TK, MT-TL1, MT-TL2, MT-TM, MT-TN, MT-TP, MT-TR, MT-TS1, MT-TS2, MT-TV, MT-TY, MT1A, MT1E, MT1F, MT1G,
MT1M, MT1P3, MT1X, MT2A, MT3, MTA2, MTAP, MTARC1, MTARC2, MTATP6P13, MTATP6P15, MTATP6P20, MTATP6P24, MTATP6P31, MTATP6P7, MTBP, MTCH2, MTCL1, MTCL2, MTCO1P15, MTCO1P24, MTCO1P25, MTCO1P35, MTCO1P38, MTCO1P39,
MTCO1P4, MTCO1P43, MTCO1P44, MTCO1P45, MTCO1P46, MTCO1P47, MTCO1P52, MTCO1P9, MTCO2P24, MTCO2P31, MTCO2P4, MTCO2P7, MTCO3P11, MTCO3P12, MTCO3P13, MTCO3P15, MTCO3P16, MTCO3P17, MTCO3P20, MTCO3P21, MTCO3P24, MTCO3P30, MTCO3P31, MTCO3P35, MTCO3P43,
MTCO3P5, MTCO3P9, MTCYBP11, MTCYBP12, MTCYBP13, MTCYBP15, MTCYBP18, MTCYBP19, MTCYBP23, MTCYBP27, MTCYBP3, MTCYBP34, MTDH, MTDHP1, MTDHP5, MTERF1, MTERF2, MTERF3, MTERF4, MTF1, MTF2, MTFP1, MTFR1, MTFR1L, MTFR2,
MTG1, MTG2, MTHFD1L, MTHFD2, MTHFD2L, MTHFR, MTIF2, MTIF3, MTLN, MTMR10, MTMR11, MTMR12, MTMR14, MTMR2, MTMR3, MTMR4, MTMR9, MTNAP1, MTND1P11, MTND1P16, MTND1P19, MTND1P22, MTND1P28, MTND1P36, MTND1P37,
MTND1P6, MTND2P11, MTND2P14, MTND2P16, MTND2P2, MTND2P21, MTND2P23, MTND2P26, MTND2P27, MTND2P32, MTND2P33, MTND3P10, MTND3P13, MTND3P16, MTND3P21, MTND3P6, MTND4LP10, MTND4LP11, MTND4LP14, MTND4LP16, MTND4LP20, MTND4LP26, MTND4LP7, MTND4LP9, MTND4P13,
MTND4P14, MTND4P15, MTND4P21, MTND4P23, MTND4P26, MTND4P27, MTND4P28, MTND4P29, MTND4P33, MTND5P11, MTND5P19, MTND5P20, MTND5P24, MTND5P25, MTND5P27, MTND5P28, MTND5P29, MTND5P30, MTND6P12, MTND6P15, MTND6P18, MTND6P4, MTND6P6, MTND6P8, MTNR1B
